Structure: germarium region 2a
Species: Drosophila melanogaster
Database: Alliance of Genome Resources curated wild-type expression
Description: Anterior region of germarium region 2. Cysts in this region have not been fully enclosed by follicle cells, and directly contact neighboring cysts.
Identifier: FBbt:00004870
Parent terms: is a portion of tissue; is a female-specific anatomical entity; part of germarium region 2

Genes expressed here (23):
- BicC (Bicaudal C): (adult stage, northern) PMID:7538070; (oogenesis, northern) PMID:7538070
- bru1 (bruno 1): (oogenesis, RNA in situ) PMID:9334316; (adult stage, RNA in situ) PMID:9334316
- capu (cappuccino): (oogenesis, northern) PMID:7590229
- cup (cup): (adult stage, northern) PMID:9118812; (oogenesis, northern) PMID:9118812
- CycE (Cyclin E): (oogenesis, immunohistochemistry) PMID:19211840
- dany (distal antenna-young): (oogenesis, in situ reporter) PMID:27288507
- dap (dacapo): (adult stage, immunohistochemistry) PMID:11025208; (oogenesis, immunohistochemistry) PMID:11025208
- egh (egghead): (adult stage, northern) PMID:9012507; (oogenesis, northern) PMID:9012507
- egl (egalitarian): (oogenesis, immunohistochemistry) PMID:12225669
- His2Av (Histone H2A variant): (oogenesis, immunohistochemistry) PMID:27036967; (adult stage, immunohistochemistry) PMID:27036967
- hts (hu li tai shao): (adult stage, immunohistochemistry) PMID:7925006; (oogenesis, immunohistochemistry) PMID:7925006
- Mettl3 (Methyltransferase like 3): (oogenesis, immunohistochemistry) PMID:21873203
- mio (missing oocyte): (oogenesis, immunohistochemistry) PMID:14973288; (adult stage, immunohistochemistry) PMID:14973288
- nanos (nanos): (oogenesis stage S1, immunohistochemistry) PMID:7515724
- Nost (Nostrin): (adult stage, immunohistochemistry) PMID:25413347; (oogenesis, immunohistochemistry) PMID:25413347
- orb (oo18 RNA-binding protein): (oogenesis, immunohistochemistry) PMID:14973288; (adult stage, immunohistochemistry) PMID:14973288
- piwi (P-element induced wimpy testis): (adult stage, RNA in situ) PMID:9851978; (oogenesis, RNA in situ) PMID:9851978
- psq (pipsqueak): (oogenesis, immunohistochemistry) PMID:8674425
- Rbp9 (RNA-binding protein 9): (adult stage, immunohistochemistry) PMID:23884443; (oogenesis, immunohistochemistry) PMID:23884443
- Syx1A (Syntaxin 1A): (adult stage, immunohistochemistry) PMID:8978057; (oogenesis, immunohistochemistry) PMID:8978057
- toc (toucan): (adult stage, in situ reporter) PMID:9362455; (oogenesis, in situ reporter) PMID:9362455
- tos (tosca): (oogenesis, northern) PMID:8812111; (adult stage, northern) PMID:8812111
- trem (trade embargo): (oogenesis, immunohistochemistry) PMID:21383963
